Organism: Rattus norvegicus
Source: Reactome, Enrichment Map gene sets
Note: members projected from human orthologs

Genes (20):
- Acr (acrosin)
- Catsper1 (cation channel, sperm associated 1)
- Catsper2 (cation channel, sperm associated 2)
- Catsper3 (cation channel, sperm associated 3)
- Catsper4 (cation channel, sperm associated 4)
- Catsperb (catsper channel auxiliary subunit beta)
- Catsperd (catsper channel auxiliary subunit delta)
- Catsperg (catsper channel auxiliary subunit gamma)
- Cd9 (CD9 molecule)
- Dmc1 (DNA meiotic recombinase 1)
- Fignl1 (fidgetin-like 1)
- Firrm (FIGNL1 interacting regulator of recombination and mitosis)
- Hvcn1 (hydrogen voltage-gated channel 1)
- Hyal5 (hyaluronoglucosaminidase 5)
- Izumo1 (izumo sperm-oocyte fusion 1)
- Izumo2 (IZUMO family member 2)
- Izumo3 (IZUMO family member 3)
- Izumo4 (IZUMO family member 4)
- Kcnu1 (potassium calcium-activated channel subfamily U member 1)
- Rad51 (RAD51 recombinase)

Pathway: Reproduction
Identifier: R-RNO-1474165.1
